Organism: Gallus gallus
Source: miEAA, miRBase Seed family mature

microRNAs (1):
- gga-miR-1763b-5p

microRNA set: CGCCUUC
